Organism: Caenorhabditis elegans
Source: WormEnrichr library GO Biological Process 2018
Set type: genes annotated to a Gene Ontology biological process

Genes (36):
- C33G3.4 (putative beta-mannosidase)
- pas-3 (Proteasome subunit alpha type-4)
- pbs-3 (Proteasome subunit beta type-3)
- mel-26 (Protein maternal effect lethal 26;Protein roadkill)
- png-1 (Peptide-N(4)-(N-acetyl-beta-glucosaminyl)asparagine amidase)
- pbs-5 (Proteasome subunit pbs-5)
- C04E12.4 (PAW domain-containing protein)
- otpl-2 (Otopetrin-2)
- atg-18 (Autophagy-related protein 18)
- Y50D4B.4 (PAW domain-containing protein)
- pas-6 (Proteasome subunit alpha type-1)
- K07A3.3 (ATP-dependent Clp protease ATP-binding subunit clpX-like, mitochondrial)
- W04G5.5 (PAW domain-containing protein)
- C17B7.5 (PAW domain-containing protein)
- pbs-2 (Proteasome subunit beta)
- pas-5 (Proteasome subunit alpha type-5)
- ced-3 (Cell death protein 3 subunit p17)
- pas-2 (Proteasome subunit alpha type-2)
- pas-4 (Proteasome subunit alpha type-7)
- C17D12.3 (PAW domain-containing protein)
- ppt-1 (Palmitoyl-protein thioesterase 1)
- pbs-1 (Proteasome subunit beta)
- F35F10.1 (PAW domain-containing protein)
- ZK1053.7 (pseudo)
- D2030.2 (ATP-dependent Clp protease ATP-binding subunit clpX-like, mitochondrial)
- pas-7 (Proteasome subunit alpha type-3)
- atg-7 (Ubiquitin-like modifier-activating enzyme ATG7)
- C04E12.5 (PAW domain-containing protein)
- pbs-7 (Proteasome subunit beta)
- bec-1 (Beclin homolog)
- txt-11 (PAW domain-containing protein)
- pbs-4 (Proteasome subunit beta type-2)
- pas-1 (Proteasome subunit alpha type-6)
- cul-3 (Cullin family profile domain-containing protein;Cullin neddylation domain-containing protein;Cullin-3)
- pbs-6 (Proteasome subunit beta type-1)
- W04G5.4 (PAW domain-containing protein)

Gene set: protein catabolic process (GO:0030163)
